Organism: Homo sapiens
Source: Harmonizome dataset GO Biological Process Annotations 2015
Set type: biological process

Genes (24):
AKR1A1 SLC35D1 UGDH UGP2 UGT1A1 UGT1A10 UGT1A3 UGT1A4 UGT1A5 UGT1A6 UGT1A7 UGT1A8 UGT1A9 UGT2A3 UGT2B10 UGT2B11 UGT2B15 UGT2B17 UGT2B28 UGT2B4 UGT2B7 UGT3A1 UGT3A2 UGT8

Set: glucuronate metabolic process
The chemical reactions and pathways involving glucuronate, any salt or ester of glucuronic acid, the uronic acid formally derived from glucose by oxidation of the hydroxymethylene group at C-6 to a carboxyl group. (Gene Ontology, GO_0019585)
Link: http://amigo.geneontology.org/amigo/term/GO:0019585
